GO term: regulation of vesicle-mediated transport
Species: Macaca mulatta
Database: Gene Ontology annotations
Description: Any process that modulates the rate, frequency, or extent of vesicle-mediated transport, the directed movement of substances, either within a vesicle or in the vesicle membrane, into, out of or within a cell.
Identifier: GO:0060627
Parent terms: is a regulation of cellular process; is a regulation of transport
Regulates: regulates vesicle-mediated transport
Child terms with annotated genes: regulation of exocytosis (123); regulation of vesicle fusion (29); regulation of Golgi to plasma membrane protein transport (11); regulation of receptor-mediated endocytosis (79); regulation of ER to Golgi vesicle-mediated transport (9); regulation of synaptic vesicle cycle (11); regulation of retrograde transport, endosome to Golgi (5); regulation of retrograde vesicle-mediated transport, Golgi to ER (1); regulation of early endosome to late endosome transport (16); regulation of endocytic recycling (20); regulation of caveolin-mediated endocytosis (4)
Aspect: biological process
Evidence codes: IBA biological aspect of ancestor; IEA electronic annotation

Genes annotated directly (3):
- PLD1 (phospholipase D1): involved in, IBA
- WDR44 (WD repeat domain 44): involved in, IBA; IEA
- PLD2 (phospholipase D2): involved in, IBA

Genes annotated directly: involved in, IEA (7):
- DYNC1LI1 (dynein cytoplasmic 1 light intermediate chain 1)
- LRRK2 (leucine rich repeat kinase 2)
- LYSET (lysosomal enzyme trafficking factor)
- MBTPS1 (membrane bound transcription factor peptidase, site 1)
- RAB11A (RAB11A, member RAS oncogene family)
- RAB11FIP3 (RAB11 family interacting protein 3)
- RAB25 (RAB25, member RAS oncogene family)

Further genes annotated to more specific terms (264):
A0A5F8AN00, AAK1, ABHD17A, ACSL3, ACTN2, ADGRE2, ADIPOQ, AHI1, AKAP5, ANGPT1, ANKRD13A, ANKRD13B, ANKRD13D, ANKRD27, ANXA1, ANXA2, AP1G1, APLNR, APOC1, ARAP1, ARFIP1, ARHGAP1, ARHGAP44, ARHGAP8, ARHGDIA,
ARRB1, ARRB2, ATAD1, ATP13A2, ATP2C1, ATP9A, B2M, BICD1, BMP2K, BSN, C2CD5, C3, CACNA1G, CACNA1H, CACNA1I, CACNB4, CADPS, CADPS2, CASP3, CBARP, CBL, CCDC32, CCR2, CCR7, CD177,
CD300A, CD63, CD84, CHMP2A, CLASP1, CLASP2, CLN3, CLU, CNST, CPLX1, CPLX2, CPLX3, CPLX4, CSK, CSPG5, DAB2, DENND10, DGKD, DKK1, DNAJC13, DNAJC5, DOC2A, DOC2B, DOC2G, DRD4,
DTNBP1, DVL1, EBAG9, EGF, EHD1, EHD2, EIPR1, EXPH5, EZR, F2RL1, FBXL20, FBXO45, FERRY3, FES, FGB, FGG, FGR, FLOT1, FMR1, GAS1, GPR151, GREM1, GRIPAP1, GSG1L, HFE,
HGS, HIP1, HYAL3, IL1RAPL1, INPP5F, INSR, IQSEC1, IQSEC2, IQSEC3, ITGAM, ITGB2, ITGB3, KLRC2, LDLRAP1, LGI3, LRPAP1, LYPLA1, LYPLAL1, MAGI2, MAMU-F, MAP2K1, MAP2K2, MAPK1, MAPK3, MICAL1,
MSN, NCDN, NCKAP1L, NECAB2, NEU3, NF2, NLGN1, NRG1, NTF3, NUMB, OPHN1, PCSK9, PDCD6IP, PICALM, PICK1, PIP5K1C, PKDCC, PLA2G3, PLA2G4E, PLCG2, POPDC1, PPP3R1, PPT1, PREPL, PRKAR1B,
PRKCB, PRKCG, PRKN, PROM2, PRRT2, PSEN1, PTPN23, RAB11B, RAB15, RAB21, RAB26, RAB27B, RAB2B, RAB33B, RAB37, RAB3A, RAB3B, RAB3D, RAB7A, RAB9A, RABEP1, RAC2, RACK1, RALA, RAP1A,
RAP1B, RAPGEF4, RDX, RIMBP2, RIMS1, RIMS2, RIMS3, RINT1, RNF139, RNF216, RPH3A, RPH3AL, RUFY4, SDC4, SDCBP, SELE, SEPTIN4, SEPTIN5, SERPINE1, SFRP4, SH3TC2, SHISA5, SLC4A8, SMAP1, SNAP91,
SNAPIN, SNCA, SNF8, SNTB2, SNX12, SNX3, SNX4, SORL1, SPHK1, SPHK2, SPI1, SRC, STAM, STX18, STXBP1, STXBP3, STXBP5L, SUSD4, SV2B, SV2C, SYK, SYN1, SYT1, SYT10, SYT11,
SYT12, SYT13, SYT15, SYT17, SYT2, SYT3, SYT4, SYT5, SYT6, SYT7, SYT8, SYT9, TAMALIN, TBC1D10B, TBC1D20, TBC1D5, TF, TPCN2, TSG101, TSPAN6, UBQLN2, UNC119, UNC13D, USH1G, USP7,
VAC14, VAMP4, VAMP7, VAMP8, VEGFA, VPS18, VPS4A, VPS4B, VTN, WDR54, WNT3A, WNT7A, YIPF5, ZNRF1
